proximal/distal pattern formation
Rattus norvegicus, Gene Ontology annotations

The regionalization process in which specific areas of cell differentiation are determined along a proximal/distal axis. The proximal/distal axis is defined by a line that runs from main body (proximal end) of an organism outward (distal end).

Identifier: GO:0009954
Parent terms: is a regionalization
Child terms with annotated genes: proximal/distal axis specification (4); proximal/distal pattern formation involved in nephron development (5)
Aspect: biological process
Evidence codes: IBA biological aspect of ancestor; IEA electronic annotation; ISO sequence orthology; ISS sequence or structural similarity

Genes annotated directly (4):
- Hoxd9 (homeo box D9): acts upstream of or within, ISO | involved in, IBA
- Hoxa9 (homeobox A9): acts upstream of or within, ISO | involved in, IBA
- Hoxb9 (homeo box B9): involved in, IBA
- Dll1 (delta like canonical Notch ligand 1): involved in, ISS; ISO

Genes annotated directly: acts upstream of or within, ISO (17):
- Hoxa10 (homeobox A10)
- Lrp4 (LDL receptor related protein 4)
- Aldh1a2 (aldehyde dehydrogenase 1 family, member A2)
- Ctnnb1 (catenin beta 1)
- Sp8 (Sp8 transcription factor)
- Apc (APC regulator of WNT signaling pathway)
- Dlx2 (distal-less homeobox 2)
- Dlx1 (distal-less homeobox 1)
- Pbx1 (PBX homeobox 1)
- En1 (engrailed homeobox 1)
- Tp63 (tumor protein p63)
- Hoxd10 (homeo box D10)
- Grem1 (gremlin 1, DAN family BMP antagonist)
- Hoxc10 (homeo box C10)
- Cyp26b1 (cytochrome P450, family 26, subfamily b, polypeptide 1)
- Chsy1 (chondroitin sulfate synthase 1)
- Pbx2 (PBX homeobox 2)

Genes annotated directly: acts upstream of or within, ISO | involved in, IEA (6):
Gli1, Gli2, Gli3, Hoxa11, Hoxc11, Hoxd11

Further genes annotated to more specific terms (9):
- Fgf10 (fibroblast growth factor 10)
- Hes5 (hes family bHLH transcription factor 5)
- Irx1 (iroquois homeobox 1)
- Irx2 (iroquois homeobox 2)
- Irx3 (iroquois homeobox 3)
- Nodal (nodal growth differentiation factor)
- Osr1 (odd-skipped related transcription factor 1)
- Six3 (SIX homeobox 3)
- Wnt8a (Wnt family member 8A)
